Gene-disease associations from all sources, text mining included, DisGeNET
Organism: Homo sapiens

MALIGNANT HYPERTHERMIA, SUSCEPTIBILITY TO, 5: CACNA1S
MANDIBULOACRAL DYSPLASIA WITH TYPE B LIPODYSTROPHY: ZMPSTE24
MANDIBULOFACIAL DYSOSTOSIS WITH ALOPECIA: EDNRA
MANDIBULOFACIAL DYSOSTOSIS WITH MENTAL RETARDATION: ABCA4
MAPLE SYRUP URINE DISEASE, CLASSIC, TYPE IB: BCKDHB
MAPLE SYRUP URINE DISEASE, INTERMEDIATE, TYPE IA: BCKDHA
MAPLE SYRUP URINE DISEASE, MILD VARIANT: PPM1K
MAPLE SYRUP URINE DISEASE, THIAMINE-RESPONSIVE, TYPE II: DBT
MAPLE SYRUP URINE DISEASE, TYPE II: DBT
MARFAN LIPODYSTROPHY SYNDROME: FBN1
MARFAN SYNDROME, ATYPICAL: FBN1
MARFAN SYNDROME, AUTOSOMAL RECESSIVE: FBN1
MARFAN SYNDROME, MILD: FBN1
MARFAN SYNDROME, MILD VARIABLE: FBN1
MARFAN SYNDROME, SEVERE CLASSIC: FBN1
MARSHALL/STICKLER SYNDROME: COL11A1
MARSILI SYNDROME: ZFHX2
MAST SYNDROME: SPG21, ALDH16A1
MASTOCYTOSIS, CUTANEOUS AND SYSTEMIC, SOMATIC: KIT
MASTOCYTOSIS, INDOLENT: IL4R
MASTOCYTOSIS, SYSTEMIC, SOMATIC: KIT
MATURITY-ONSET DIABETES OF THE YOUNG, TYPE 13: KCNJ11
MATURITY-ONSET DIABETES OF THE YOUNG, TYPE 14: APPL1
MATURITY-ONSET DIABETES OF THE YOUNG, TYPE 6 (disorder): NEUROD1, CERKL
MATURITY-ONSET DIABETES OF THE YOUNG, TYPE 7 (disorder): KLF11
MATURITY-ONSET DIABETES OF THE YOUNG, TYPE 8, WITH EXOCRINE DYSFUNCTION: CEL, PDX1
MATURITY-ONSET DIABETES OF THE YOUNG, TYPE 9 (disorder): PAX4
MATURITY-ONSET DIABETES OF THE YOUNG, TYPE IV (disorder): PDX1, PDHX
MCARDLE DISEASE, MILD: PYGM
MCH - low: CFH, CFI, CD46, RHAG, HELLPAR
MDA5 deficiency: IFNA1, IFNA13
MDS transformation: CD38, FLT3, NRAS, THY1
MEACHAM SYNDROME (disorder): WT1
MECKEL SYNDROME 12: KIF14
MECKEL SYNDROME 13: TMEM107
MECKEL SYNDROME, TYPE 10: B9D2
MECKEL SYNDROME, TYPE 11: TMEM231
MECKEL SYNDROME, TYPE 2: TMEM216
MECKEL SYNDROME, TYPE 4: CEP290
MECKEL SYNDROME, TYPE 5: RPGRIP1L
